microRNA set: GO0036065 fucosylation
Species: Mus musculus
Database: miEAA, miRWalk GO mature

microRNAs (10):
- mmu-miR-362-5p
- mmu-miR-15a-5p
- mmu-miR-223-3p
- mmu-miR-190a-5p
- mmu-miR-297a-5p
- mmu-let-7b-5p
- mmu-miR-7b-5p
- mmu-miR-9-5p
- mmu-miR-24-3p
- mmu-miR-149-5p
